Organism: Mus musculus
Source: Alliance of Genome Resources disease annotations
Evidence codes: IEA electronic annotation

Associated genes (1):
- Trpv4 (transient receptor potential cation channel, subfamily V, member 4): implicated via orthology, IEA based on TRPV4 (Hsa)

Disease: autosomal dominant distal hereditary motor neuronopathy 8
An autosomal dominant distal hereditary motor neuronopathy that is characterized by congenital, non-progressive, predominantly distal, lower limb muscle weakness and atrophy with variable severity that has material basis in heterozygous mutation in the TRPV4 gene on 12q24.11.
Identifier: DOID:0111215
Synonyms: autosomal dominant benign distal spinal muscular atrophy; autosomal dominant congenital benign spinal muscular atrophy; congenital benign spinal muscular atrophy with contractures; congenital nonprogressive distal spinal muscular atrophy; congenital nonprogressive spinal muscular atrophy; DHMN8
Parent terms: is a autosomal dominant distal hereditary motor neuronopathy
